Organism: Bos taurus
Source: Gene Ontology annotations
Aspect: molecular function
Evidence codes: IEA electronic annotation

Genes annotated directly (1):
- CSF2 (colony stimulating factor 2): enables, IEA

GO term: granulocyte macrophage colony-stimulating factor receptor binding
Binding to a granulocyte macrophage colony-stimulating factor receptor.
Identifier: GO:0005129
Synonyms: GM-CSF receptor binding; granulocyte macrophage colony stimulating factor receptor binding
Parent terms: is a cytokine receptor binding; is a growth factor receptor binding
